# MP_ABNORMAL_NEPHROGENIC_MESENCHYME_MORPHOGENESIS

Organism: Mus musculus
Source: MSigDB 2026.2.Mm, Mammalian Phenotype Ontology

any structural anomaly of the embryonic connective tissue made up of loosely aggregated mesenchymal cells, supported by interlaminar jelly, that gives rise to the developing nephron

Members (5):
- Fgfrl1 (fibroblast growth factor receptor-like 1)
- Foxd1 (forkhead box D1)
- Wnt4 (WNT family member 4)
- Pbx1 (pre B cell leukemia homeobox 1)
- Osr1 (odd-skipped related transcription factor 1)

Exact source: MP:0010987
